Phenotype: abnormal cerebellar granule cell morphology
Species: Mus musculus
Database: Mouse Genome Informatics, Mammalian Phenotype annotations of single-gene genotypes
Description: any structural anomaly of the small neurons of the cerebellar granule cell layer that send parallel fibers to the upper molecular layer, where they synapse with Purkinje cell dendrites
Identifier: MP:0004098
Synonyms: abnormal cerebellar granule neuron morphology
Parent terms: is a abnormal cerebellar granule layer morphology; is a abnormal neuron morphology
Child terms with annotated genes: ectopic cerebellar granule cells (14); decreased cerebellar granule cell number (12); increased cerebellar granule cell number (1)

Genes whose perturbation gives this phenotype (28):
- Afg3l2 (AFG3-like AAA ATPase 2): Afg3l2<Emv66>/Afg3l2<+> PMID:19625515
- Aifm1 (apoptosis-inducing factor, mitochondrion-associated 1): Aifm1<Hq>/Aifm1<Hq> PMID:12353028; Aifm1<Hq>/Y PMID:12353028
- Astn1 (astrotactin 1): Astn1<tm1Hatn>/Astn1<tm1Hatn> PMID:11861479
- Atm (ataxia telangiectasia mutated): Atm<tm1Bal>/Atm<tm1Bal> PMID:9356511
- Atp2b2 (ATPase, Ca++ transporting, plasma membrane 2): Atp2b2<tm1Ges>/Atp2b2<tm1Ges> PMID:9668038
- Clcc1 (chloride channel CLIC-like 1): Clcc1<m1J>/Clcc1<m1J> PMID:25698737
- Cntn1 (contactin 1): Cntn1<tm1Brns>/Cntn1<tm1Brns> PMID:10595523; Cntn1<usl>/Cntn1<usl>
- Cstb (cystatin B): Cstb<tm1Rm>/Cstb<tm1Rm> PMID:12934064
- Gm2a (GM2 ganglioside activator protein): Gm2a<tm1Rlp>/Gm2a<tm1Rlp> PMID:9223328
- Hivep2 (human immunodeficiency virus type I enhancer binding protein 2): Hivep2<tm1Sis>/Hivep2<tm1Sis> PMID:23389689
- Htra2 (HtrA serine peptidase 2): Htra2<tm1.2Hohj>/Htra2<tm1.2Hohj> PMID:25531304
- Kcnj6 (potassium inwardly-rectifying channel, subfamily J, member 6): Kcnj6<wv>/Kcnj6<wv> PMID:3882972; Kcnj6<wv>/Kcnj6<wv> PMID:8855331
- Kndc1 (kinase non-catalytic C-lobe domain (KIND) containing 1): Kndc1<tm1Mnkm>/Kndc1<tm1Mnkm> PMID:28264072
- Lgi1 (leucine-rich repeat LGI family, member 1): Lgi1<tm1.1Ics>/Lgi1<tm1.1Ics> PMID:20659958
- nd (nodding): nd/nd
- Nfia (nuclear factor I/A): Nfia<tm1Rmg>/Nfia<tm1Rmg> PMID:17553984
- Nfib (nuclear factor I/B): Nfib<tm1Rmg>/Nfib<tm1Rmg> PMID:17553984
- Nr1d1 (nuclear receptor subfamily 1, group D, member 1): Nr1d1<tm1Ven>/Nr1d1<tm1Ven> PMID:10704394
- Pax6 (paired box 6): Pax6<Sey-Neu>/Pax6<Sey-Neu> PMID:16289327; Pax6<Sey>/Pax6<Sey> PMID:16289327
- Pdyn (prodynorphin): Pdyn<tm1(cre)Czer>/Pdyn<tm1(cre)Czer> PMID:17347252
- Plxnb2 (plexin B2): Plxnb2<tm1Rkun>/Plxnb2<tm1Rkun> PMID:17554007
- Psap (prosaposin): Psap<tm2.1Juma>/Psap<tm2.1Juma> PMID:20175216; Psap<tm1Suz>/Psap<tm2.1Juma> PMID:20175216
- Rnu2-8: Rnu2-8<nmf291>/Rnu2-8<nmf291> PMID:22265417
- Rora (RAR-related orphan receptor alpha): Rora<sg>/Rora<sg> PMID:4673255; Rora<sg>/Rora<sg> PMID:641237
- Sorcs2 (sortilin-related VPS10 domain containing receptor 2): Sorcs2<tm1Anyk>/Sorcs2<tm1Anyk> PMID:24908487
- stu (stumbler): stu/stu PMID:7470926
- Tubb4a (tubulin, beta 4A class IVA): Tubb4a<Jit>/Tubb4a<Jit> PMID:35171680; Tubb4a<Jit>/Tubb4a<+> PMID:35171680; Tubb4a<Jit>/Tubb4a<tm1(KOMP)Wtsi> PMID:35171680
- Usp14 (ubiquitin specific peptidase 14): Usp14<ax-J>/Usp14<ax-J> PMID:10889334

Further genes annotated to more specific terms (20):
- Akt3 (Akt serine/threonine kinase 3)
- Lyst (lysosomal trafficking regulator)
- Scn8a (sodium channel, voltage-gated, type VIII, alpha)
- Rpl27a (ribosomal protein L27A)
- Adgrg1 (adhesion G protein-coupled receptor G1)
- bella
- Apc2 (APC regulator of WNT signaling pathway 2)
- Cacna1a (calcium channel, voltage-dependent, P/Q type, alpha 1A subunit)
- Grid2 (glutamate receptor, ionotropic, delta 2)
- Sema4c (sema domain, immunoglobulin domain (Ig), transmembrane domain (TM) and short cytoplasmic domain, (semaphorin) 4C)
- Pou1f1 (POU domain, class 1, transcription factor 1)
- Cdk5r1 (cyclin dependent kinase 5, regulatory subunit 1)
- Unc5c (unc-5 netrin receptor C)
- Pomk (protein-O-mannose kinase)
- Wdr81 (WD repeat domain 81)
- Pura (purine rich element binding protein A)
- Abl1 (Abl proto-oncogene 1, non-receptor tyrosine kinase)
- Tnik (TRAF2 and NCK interacting kinase)
- Prkab1 (protein kinase, AMP-activated, beta 1 non-catalytic subunit)
- Plxna2 (plexin A2)
